Medium-chain 3-ketoacyl-coa thiolase deficiency
Homo sapiens, Enrichr library Rare Diseases AutoRIF ARCHS4 Predictions

Set type: genes associated with a disease
Resource: https://amp.pharm.mssm.edu/geneshot/

Genes (200):
A1CF, AADAC, ABCB11, ABCB4, ABCG5, ABCG8, ACACB, ACAT1, ACO2, ACOT12, ACOX2, ACSM2A, ACSM2B, ACSM5, ADH1A, ADH1B, ADH1C, ADH4, ADH6, AFM, AGXT, AGXT2, AKR1C4, AKR7A3, ALB,
ALDH1L1, ALDH4A1, AMBP, AMDHD1, ANG, ANGPTL3, AOX1, APCS, APOA5, APOC1, APOC2, APOC3, APOC4-APOC2, APOF, APOH, ARG1, ASL, BAAT, BHMT, BHMT2, C1R, C1S, C3, C3P1, C4A,
C4B, C4BPA, C5, C6, C8A, C8B, C9, CES1, CFB, CFH, CFHR1, CFHR2, CFHR3, CFHR4, CFHR5, CKMT2, CPB2, CYP2A6, CYP2B6, CYP2C18, CYP2C19, CYP2C8, CYP2C9, CYP2D6, CYP2E1,
CYP2J2, CYP4A11, CYP4A22, CYP4F2, CYP8B1, DMGDH, DPYS, ECHDC2, EHHADH, ENTPD5, EPHX1, F11, F12, F13B, F2, F7, F9, FCN2, FCN3, FGA, FGB, FGG, FGL1, FMO3, FTCD,
G6PC1, GBP7, GJB1, GLYAT, GLYATL1, GLYCTK, GNMT, GPT, GYS2, H6PD, HAO1, HAO2, HGD, HGFAC, HJV, HP, HPD, HPN, HPR, HPX, HRG, HSD17B6, HSDL2, INHBC, ITIH1,
ITIH4, KNG1, LDHD, LPA, MAOA, MAOB, MASP2, MAT1A, MBL2, MST1, MTARC2, MTND4P20, MYOM2, NAT2, NR1H4, NR1I2, OGDH, OIT3, ORM1, ORM2, OTC, PAH, PCK1, PCK2, PFKFB1,
PGLYRP2, PGM1, PHYH, PLA2G12B, PLG, PLGLB2, PON1, POR, PROC, RBP4, RBP5, RGN, RP11-35N6.6, RP11-400G3.5, RP4-608O15.3, RP5-966M1.6, SAA2-SAA4, SAA4, SDS, SEC16B, SELENOP, SERPINA1, SERPINA4, SERPINC1, SERPING1,
SHMT1, SLC10A1, SLC22A1, SLC22A7, SLC25A47, SLC27A2, SLC28A1, SLC2A2, SLC38A3, SLCO1B1, STBD1, SUCLG2, SULT2A1, TDO2, TMEM82, TMPRSS6, TMT1A, UGT1A1, UGT1A3, UGT1A4, UGT2B10, UGT2B4, UGT2B7, UROC1, VTN
